# long-chain fatty acid-CoA ligase activity

Organism: Schizosaccharomyces pombe
Source: Gene Ontology annotations
Aspect: molecular function
Evidence codes: IBA biological aspect of ancestor; IEA electronic annotation

Catalysis of the reaction: a long-chain fatty acid + ATP + CoA = a long-chain fatty acyl-CoA + AMP + diphosphate. A long-chain fatty acid has an aliphatic tail containing 13 to 22 carbons.

Genes annotated directly (2):
- lcf2 (long-chain-fatty-acid-CoA ligase): enables, IEA; IBA
- lcf1 (long-chain-fatty-acid-CoA ligase Lcf1): enables, IEA; IBA

Identifier: GO:0004467
Synonyms: long-chain acyl-CoA synthetase activity; long-chain-fatty-acid-CoA ligase activity; long-chain-fatty-acyl-CoA synthetase activity
Parent terms: is a fatty acid-CoA ligase activity
Child terms with annotated genes: myristoyl-CoA ligase activity (2); palmitoyl-CoA ligase activity (1); oleoyl-CoA ligase activity (1)
